Organism: Rattus norvegicus
Source: Alliance of Genome Resources disease annotations
Evidence codes: IEA electronic annotation

Associated genes (2):
- Tor1a (torsin family 1, member A): implicated via orthology, IEA based on TOR1A (Hsa)
- Cacna1a (calcium voltage-gated channel subunit alpha1 A): implicated via orthology, IEA based on Cacna1a (Mmu)

Further genes annotated to more specific terms (6):
Tor2a, Hpca, Thap1, Tor3a, Tor1b, Tubb4a

Disease: generalized dystonia
A dystonia that affects most or all of the body.
Identifier: DOID:0050835
Synonyms: fragments of torsion dystonia; idiopathic familial dystonia; idiopathic non-familial dystonia; symptomatic torsion dystonia
Parent terms: is a dystonia
Child terms with annotated genes: Dystonia Musculorum Deformans (7)
